PMC9691391-7945884.f3.pdf-138-ENSG00000133250 ZNF414
Homo sapiens, Enrichr library Rummagene transcription factors

Study: PMC9691391
Set type: gene sets mined from supplementary tables of open-access papers
Resource: https://rummagene.com/

Genes (54):
- ACOX3 (acyl-CoA oxidase 3, pristanoyl)
- ARL6IP4 (ARF like GTPase 6 interacting protein 4)
- BAG1 (BAG cochaperone 1)
- CDK17 (cyclin dependent kinase 17)
- CFAP20 (cilia and flagella associated protein 20)
- CHRFAM7A (CHRNA7 (exons 5-10) and FAM7A (exons A-E) fusion)
- CHRNA7 (cholinergic receptor nicotinic alpha 7 subunit)
- CRADD (CARD and death domain containing adaptor protein)
- CRIP1 (cysteine rich protein 1)
- CYP1A1 (cytochrome P450 family 1 subfamily A member 1)
- DCTPP1 (dCTP pyrophosphatase 1)
- EIF2S3 (eukaryotic translation initiation factor 2 subunit gamma)
- EIF2S3B (eukaryotic translation initiation factor 2 subunit gamma B)
- ELOVL6 (ELOVL fatty acid elongase 6)
- FLNC (filamin C)
- GINS1 (GINS complex subunit 1)
- GMPS (guanosine monophosphate synthase)
- HDAC8 (histone deacetylase 8)
- HMGCS1 (3-hydroxy-3-methylglutaryl-CoA synthase 1)
- IL18BP (interleukin 18 binding protein)
- LANCL1 (LanC like glutathione S-transferase 1)
- MAPK9 (mitogen-activated protein kinase 9)
- MIER3 (MIER family member 3)
- MRPS17 (mitochondrial ribosomal protein S17)
- PCDHA6 (protocadherin alpha 6)
- PCDHA8 (protocadherin alpha 8)
- PDCD4 (programmed cell death 4)
- PPP1CA (protein phosphatase 1 catalytic subunit alpha)
- PWWP2A (PWWP domain containing 2A)
- RAB22A (RAB22A, member RAS oncogene family)
- RSRP1 (arginine and serine rich protein 1)
- SDHAF3 (succinate dehydrogenase complex assembly factor 3)
- SLC39A10 (solute carrier family 39 member 10)
- SLIRP (SRA stem-loop interacting RNA binding protein)
- SRXN1 (sulfiredoxin 1)
- STX18 (syntaxin 18)
- TIPIN (TIMELESS interacting protein)
- TOM1 (target of myb1 membrane trafficking protein)
- TPD52L1 (TPD52 like 1)
- TRADD (TNFRSF1A associated via death domain)
- U2SURP (U2 snRNP associated SURP domain containing)
- UBA3 (ubiquitin like modifier activating enzyme 3)
- UBXN7 (UBX domain protein 7)
- WASHC3 (WASH complex subunit 3)
- ZNF107 (zinc finger protein 107)
- ZNF208 (zinc finger protein 208)
- ZNF236 (zinc finger protein 236)
- ZNF729 (zinc finger protein 729)
- ZNF91 (zinc finger protein 91)
- ZNF99 (zinc finger protein 99)
- ZSCAN5A (zinc finger and SCAN domain containing 5A)
- ZSCAN5B (zinc finger and SCAN domain containing 5B)
- ZSCAN5C (zinc finger and SCAN domain containing 5C)
- ZSCAN5DP (zinc finger and SCAN domain containing 5D pseudogene)
